microRNA set: DHX30
Species: Homo sapiens
Database: miEAA, NPInter mature

microRNAs (44):
- hsa-miR-3146
- hsa-miR-3135a
- hsa-miR-548d-3p
- hsa-miR-298
- hsa-miR-624-3p
- hsa-miR-452-3p
- hsa-miR-3167
- hsa-miR-875-3p
- hsa-miR-4277
- hsa-miR-330-3p
- hsa-miR-29b-2-5p
- hsa-miR-548w
- hsa-miR-548a-5p
- hsa-miR-1915-3p
- hsa-miR-548c-3p
- hsa-miR-129-2-3p
- hsa-miR-145-3p
- hsa-miR-548b-3p
- hsa-miR-193b-3p
- hsa-miR-129-5p
- hsa-miR-200a-5p
- hsa-miR-29a-5p
- hsa-miR-4676-3p
- hsa-miR-93-3p
- hsa-miR-548i
- hsa-miR-548h-5p
- hsa-miR-23a-3p
- hsa-miR-548j-5p
- hsa-miR-4267
- hsa-miR-136-3p
- hsa-miR-148b-3p
- hsa-miR-141-3p
- hsa-miR-1228-3p
- hsa-miR-150-3p
- hsa-miR-539-5p
- hsa-miR-622
- hsa-miR-15b-5p
- hsa-miR-149-3p
- hsa-miR-892c-3p
- hsa-miR-589-3p
- hsa-miR-559
- hsa-miR-127-3p
- hsa-miR-24-2-5p
- hsa-miR-16-1-3p
